Organism: Homo sapiens
Source: MSigDB 2026.2.Hs, GO biological process

Members (10):
- PKD1 (polycystin 1, transient receptor potential channel interacting)
- RBPJ (recombination signal binding protein for immunoglobulin kappa J region)
- APELA (apelin receptor early endogenous ligand)
- ITGB8 (integrin subunit beta 8)
- PKD2 (polycystin 2, transient receptor potential cation channel)
- TMED2 (transmembrane p24 trafficking protein 2)
- HES1 (hes family bHLH transcription factor 1)
- HEY1 (hes related family bHLH transcription factor with YRPW motif 1)
- MIR16-1 (microRNA 16-1)
- HEY2 (hes related family bHLH transcription factor with YRPW motif 2)

Gene set: GOBP_PLACENTA_BLOOD_VESSEL_DEVELOPMENT
placenta blood vessel development
Exact source: GO:0060674
